Curated Gene Ontology annotations of one organism
Evidence codes: ISS sequence or structural similarity

mitochondrial inner membrane (cellular component, GO:0005743)
- MT-CYB (Cytochrome b): located in, ISS

Organism: Epomops franqueti
